# site of polarized growth

Organism: Nakaseomyces glabratus CBS 138
Source: Gene Ontology annotations
Aspect: cellular component
Evidence codes: IEA electronic annotation

Any part of a cell where non-isotropic growth takes place.

Genes annotated directly (3):
- CAGL0F05269g: located in, IEA
- CAGL0M11968g: located in, IEA
- FKS1 (1,3-beta-D-glucan synthase): located in, IEA

Further genes annotated to more specific terms (35):
- ACT1 (actin)
- CAGL0F00671g
- CAGL0F04609g
- CAGL0F05885g
- CAGL0F06545g
- CAGL0G08822g
- CAGL0G09735g
- CAGL0H10120g
- CAGL0I00484g
- CAGL0I10494g
- CAGL0J03168g
- CAGL0J05632g
- CAGL0J08888g
- CAGL0K01133g
- CAGL0K03487g
- CAGL0K09790g
- CAGL0K12892g
- CAGL0L08338g
- CAGL0L08448g
- CAGL0L12144g
- CAGL0M02189g
- CAGL0M04565g
- CAGL0M05357g
- CAGL0M11396g
- CAGL0M12595g
- CAP2 (F-actin-capping protein subunit beta)
- CBK1 (serine/threonine protein kinase CBK1)
- CRN1 (coronin)
- FKS2
- GAS2 (1,3-beta-glucanosyltransferase)
- GLC7 (type 1 serine/threonine-protein phosphatase catalytic subunit GLC7)
- PFY1 (profilin)
- RAS1 (Ras family GTPase RAS1)
- RHO1 (Rho family GTPase RHO1)
- ROM2 (Rho family guanine nucleotide exchange factor ROM2)

Identifier: GO:0030427
Parent terms: is a cellular anatomical structure
Child terms with annotated genes: cellular bud tip (1); growing cell tip (20); mating projection tip (20)
